Organism: Homo sapiens
Source: Enrichr library Rummagene transcription factors
Set type: gene sets mined from supplementary tables of open-access papers
Resource: https://rummagene.com/

Genes (60):
- MAF (MAF bZIP transcription factor)
- MAP2K2 (mitogen-activated protein kinase kinase 2)
- MYCLP1 (MYCL pseudogene 1)
- MTR (5-methyltetrahydrofolate-homocysteine methyltransferase)
- LTF (lactotransferrin)
- MARK1 (microtubule affinity regulating kinase 1)
- MRE11 (MRE11 double strand break repair nuclease)
- LTK (leukocyte receptor tyrosine kinase)
- MSH2 (mutS homolog 2)
- MAGEA9 (MAGE family member A9)
- MARK4 (microtubule affinity regulating kinase 4)
- MDM4 (MDM4 regulator of p53)
- MAGEA2 (MAGE family member A2)
- MALT1 (MALT1 paracaspase)
- LAMP1 (lysosome associated membrane protein 1)
- MAGEA8 (MAGE family member A8)
- MUTYH (mutY DNA glycosylase)
- KRAS (KRas proto-oncogene, GTPase)
- MAGEA10 (MAGE family member A10)
- MAGEA3 (MAGE family member A3)
- LIFR (LIF receptor subunit alpha)
- MBD1 (methyl-CpG binding domain protein 1)
- MLLT10 (MLLT10 histone lysine methyltransferase DOT1L cofactor)
- MAGEA11 (MAGE family member A11)
- MEN1 (menin 1)
- ADGRL3 (adhesion G protein-coupled receptor L3)
- MPL (MPL proto-oncogene, thrombopoietin receptor)
- MYB (MYB proto-oncogene, transcription factor)
- KMT2B (lysine methyltransferase 2B)
- MAGEA6 (MAGE family member A6)
- MUC1 (mucin 1, cell surface associated)
- MAGEA1 (MAGE family member A1)
- KMT2D (lysine methyltransferase 2D)
- MAGEA4 (MAGE family member A4)
- MDM2 (MDM2 proto-oncogene)
- MAGEA12 (MAGE family member A12)
- MITF (melanocyte inducing transcription factor)
- MYCL (MYCL proto-oncogene, bHLH transcription factor)
- MAGEA9B (MAGE family member A9B)
- MET (MET proto-oncogene, receptor tyrosine kinase)
- KMT2C (lysine methyltransferase 2C)
- MN1 (MN1 proto-oncogene, transcriptional regulator)
- LRP1B (LDL receptor related protein 1B)
- MAP2K1 (mitogen-activated protein kinase kinase 1)
- MAP2K4 (mitogen-activated protein kinase kinase 4)
- MTOR (mechanistic target of rapamycin kinase)
- MAP3K7 (mitogen-activated protein kinase kinase kinase 7)
- MCL1 (MCL1 apoptosis regulator, BCL2 family member)
- MSH6 (mutS homolog 6)
- MAPK8 (mitogen-activated protein kinase 8)
- MAML2 (mastermind like transcriptional coactivator 2)
- MAGEA2B (MAGE family member A2B)
- MAGI1 (membrane associated guanylate kinase, WW and PDZ domain containing 1)
- MAPK1 (mitogen-activated protein kinase 1)
- MAFB (MAF bZIP transcription factor B)
- MLH1 (mutL homolog 1)
- LPP (LIM domain containing preferred translocation partner in lipoma)
- MTRR (5-methyltetrahydrofolate-homocysteine methyltransferase reductase)
- MMP2 (matrix metallopeptidase 2)
- LCK (LCK proto-oncogene, Src family tyrosine kinase)

Set: PMC8097933-12885 2021 8233 MOESM1 ESM.docx-0-KLF6 KLF6
Study: PMC8097933
